transferrin receptor binding (GO:1990459)
Mus musculus, miEAA, GO Annotations indirect mature

microRNAs (18):
mmu-let-7b-5p, mmu-miR-122-5p, mmu-miR-124-3p, mmu-miR-149-5p, mmu-miR-15a-5p, mmu-miR-17-5p, mmu-miR-24-3p, mmu-miR-301b-3p, mmu-miR-3068-5p, mmu-miR-3077-3p, mmu-miR-3089-5p, mmu-miR-3106-5p, mmu-miR-3475-3p, mmu-miR-5114, mmu-miR-5133, mmu-miR-541-5p, mmu-miR-546, mmu-miR-758-3p
